Disease: syndromic X-linked intellectual disability Shashi type
Species: Danio rerio
Database: Alliance of Genome Resources disease annotations
Description: A syndromic X-linked intellectual disability characterized by moderate intellectual deficit, obesity, macroorchidism and a characteristic facies that has material basis in mutation in the RBMX gene on chromosome Xq26.
Identifier: DOID:0060826
Synonyms: MRXS11; MRXSSH; orofaciodigital syndrome, Shashi type; Shashi type of X-linked syndromic intellectual developmental disorder; Shashi X-linked mental retardation syndrome; SMRXS
Parent terms: is a syndromic X-linked intellectual disability
Evidence codes: IEA electronic annotation

Associated genes (1):
- rbmx (RNA binding motif protein X-linked): implicated via orthology, IEA based on RBMX (Hsa)
